Phenotype: abolished actomyosin contractile ring assembly, clumped medial cortical nodes
Species: Schizosaccharomyces pombe
Database: PomBase single-locus phenotype annotations
Description: A cytokinesis phenotype observed in the vegetative growth phase of the life cycle in which the assembly and distribution of actin filaments and associated proteins does not occur, resulting in the failure to form an actomyosin contractile ring, and in which medial cortical nodes form irregular clumps instead of coalescing into the medial cortex ring.
Identifier: FYPO:0002998
Synonyms: abolished actomyosin contractile ring assembly, clumped cytokinesis nodes; abolished actomyosin contractile ring assembly, clumped medial cortical nodes, during vegetative growth; abolished contractile ring assembly, clumped medial cortical nodes; abolished cytokinetic contractile ring assembly, clumped medial cortical nodes; abolished mitotic contractile ring assembly, clumped medial cortical nodes; actomyosin contractile ring assembly abolished, clumped medial cortical nodes
Parent terms: is a abolished actomyosin contractile ring assembly

Genes whose perturbation gives this phenotype (5):
- adf1 (cofilin): adf1-1 (amino_acid_mutation, Not assayed or wild type, microscopy) PMID:22024167
- cdc12 (cytokinetic formin Cdc12): cdc12delta (deletion, microscopy) PMID:24127216; cdc12-112 (amino_acid_mutation, Not assayed or wild type, microscopy) PMID:24127216
- for3 (formin For3): for3delta (deletion, microscopy) PMID:32915139
- myo2 (myosin II heavy chain myo2): myo2delta (deletion, microscopy) PMID:21422229; N-degron:myo2+ (fusion_or_chimera, Knockdown, microscopy) PMID:21422229; myo2-deltaCt (partial_amino_acid_deletion, Not assayed or wild type, microscopy) PMID:15184401; 1 more
- rng3 (UCS-domain protein Rng3): rng3-A3 (amino_acid_mutation, Not assayed or wild type, microscopy) PMID:10852821; rng3-65 (amino_acid_mutation, Not assayed or wild type, microscopy) PMID:10852821
